Organism: Homo sapiens
Source: DisGeNET, curated associations
Class: Disease or Syndrome

Associated genes (6):
- DLL4 (delta like canonical Notch ligand 4): score 0.44; ORPHANET; 1 papers
- DOCK6 (dedicator of cytokinesis 6): score 0.44; ORPHANET; 1 papers
- EOGT (EGF domain specific O-linked N-acetylglucosamine transferase): score 0.42; ORPHANET; 1 papers
- NOTCH1 (notch receptor 1): score 0.34; ORPHANET; 1 papers
- ARHGAP31 (Rho GTPase activating protein 31): score 0.31; ORPHANET; 1 papers
- RBPJ (recombination signal binding protein for immunoglobulin kappa J region): score 0.30; ORPHANET; 1 papers

Disease: Adams Oliver syndrome
UMLS: C0265268
